# transcription elongation by mitochondrial RNA polymerase

Organism: Bos taurus
Source: Gene Ontology annotations
Aspect: biological process
Evidence codes: IEA electronic annotation

The extension of an RNA molecule after transcription initiation and promoter clearance at mitochondrial promoter by the addition of ribonucleotides catalyzed by a mitchondrial RNA polymerase.

Genes annotated directly (1):
- TEFM (transcription elongation factor, mitochondrial): involved in, IEA

Identifier: GO:0006392
Synonyms: RNA elongation from mitochondrial promoter; transcription elongation from mitochondrial promoter
Parent terms: is a mitochondrial RNA metabolic process; is a DNA-templated transcription elongation; part of mitochondrial transcription
